GO term: positive regulation of lens epithelial cell proliferation
Species: Bos taurus
Database: Gene Ontology annotations
Description: Any process that activates or increases the frequency, rate or extent of lens epithelial cell proliferation.
Identifier: GO:2001111
Parent terms: is a positive regulation of epithelial cell proliferation; is a regulation of lens epithelial cell proliferation
Regulates: positively regulates lens epithelial cell proliferation
Aspect: biological process
Evidence codes: IEA electronic annotation

Genes annotated directly (1):
- FOXE3 (forkhead box E3): involved in, IEA
